B4GALT1 (Homo sapiens): relations recorded in curated interaction databases

B4GALT1 interacts with APOA1 (IntAct) [PMID 33845483]; CCL3 (BioGRID) [PMID 33961781]; CDK11A (BioGRID/HPRD) [PMID 11506180]; CEACAM8 (BioGRID) [PMID 33961781]; CHRNB2 (BioGRID) [PMID 33961781]; CLEC12B (BioGRID) [PMID 33961781]; CSTL1 (BioGRID) [PMID 33961781]; EGFR (BioGRID) [PMID 23583406]; ELAVL1 (BioGRID) [PMID 19322201]; FAM234B (IntAct/BioGRID) [PMID 28514442, 33961781]; GAA (IntAct/BioGRID) [PMID 28514442, 33961781]; HNRNPL (BioGRID) [PMID 28611215]; HTR3C (BioGRID) [PMID 26186194, 33961781]; IFI30 (BioGRID) [PMID 26186194]; IGFL3 (BioGRID) [PMID 33961781]; IL13RA2 (IntAct/BioGRID) [PMID 28514442, 33961781]; IL27RA (IntAct/BioGRID) [PMID 28514442, 33961781]; JUP (BioGRID) [PMID 22939629]; KIR2DL4 (BioGRID) [PMID 33961781]; KLRC1 (BioGRID) [PMID 33961781]; LALBA (BioGRID/HPRD) [PMID 11947697]; LMNA (BioGRID) [PMID 32344865]; MME (IntAct/BioGRID) [PMID 28514442, 33961781]; MMP10 (IntAct/BioGRID) [PMID 28514442, 33961781]; NPC1 (BioGRID) [PMID 33144569].
B4GALT1 interacts with OCRL (IntAct) [PMID 25107275]; OR10G4 (IntAct/BioGRID) [PMID 32296183]; PLD4 (BioGRID) [PMID 35007762]; POMK (BioGRID) [PMID 26186194]; PON2 (BioGRID) [PMID 26186194]; PTCH1 (IntAct/BioGRID) [PMID 26186194, 28514442, 33961781]; RIGI (BioGRID) [PMID 32513696]; RNF4 (BioGRID) [PMID 29180619]; SCGB2A2 (BioGRID) [PMID 33961781]; SLC39A12 (BioGRID) [PMID 33961781]; SLC7A14 (BioGRID) [PMID 33961781]; ST14 (BioGRID) [PMID 33961781]; TCTN2 (IntAct/BioGRID) [PMID 28514442, 33961781]; TFRC (BioGRID) [PMID 7744867]; TGOLN2 (BioGRID) [PMID 35696571]; TMEM30B (IntAct/BioGRID) [PMID 28514442, 33961781]; TMEM59 (BioGRID) [PMID 33961781]; TMPRSS11B (IntAct/BioGRID) [PMID 28514442, 33961781]; TMPRSS13 (BioGRID) [PMID 33961781]; TNF (IntAct/BioGRID) [PMID 26186194, 28514442, 33961781]; TRIM25 (BioGRID) [PMID 29117863]; TSPAN5 (IntAct/BioGRID) [PMID 26186194, 28514442, 33961781]; TUBA1A (BioGRID) [PMID 7744867]; TUBA4A (HPRD) [PMID 7744867]; TUBB (BioGRID/HPRD) [PMID 7744867].